Gene set: choroid plexus of the fourth ventricle
Species: Homo sapiens
Database: Harmonizome dataset Allen Brain Atlas Prenatal Human Brain Tissue Gene Expression Profiles
Set type: tissue
Association: gene-tissue associations by differential expression of gene across tissues
Measurement: gene expression by microarray

High expression (1641):
PHACTR2, KRTAP2-4, CTAGE11P, GHITM, ADCY9, SERF2, FUOM, GSTA2, PROS1, NT5DC1, LINC01590, ZNF592, CHCHD10, PLA1A, NFKB1, SLC45A4, HRCT1, SOD3, LIAT1, TMEM139, DRD4, POU2AF1, CBX7, FBP2, PRM2,
CTAGE9, CTAGE4, CTAGE6, PRSS8, PLBD1, SLC13A4, CLIC6, RSAD2, HVCN1, USP30-AS1, KRT5, METTL27, GLB1, ZP2, GBA3, LY75, CEACAM16, TCF21, PRND, NRN1L, CALML4, SLC24A4, C5AR1, PRRX2, KCNJ13,
AQP1, LOC100287869, GALNT11, PRAP1, SYTL1, TMEM45B, CIB4, SLC34A2, LOC390760, SLC22A5, ANXA4, SLC38A11, KCNK15, CIMIP1, TMEM88, POFUT2, TFCP2L1, APOA1, TCF7, FXYD1, RBP7, RHOD, TOGARAM2, TSPEAR, ATAD3C,
NWD1, ABCA4, OIT3, GJB7, HMX3, LGALS7, SLC39A12, MICAL2, LBX1, NEUROG3, TNFAIP8, FABP12, TBC1D8B, ROMO1, KCNE2, POM121L8P, HSBP1L1, TRPV4, NDUFA3, CIITA, COL8A2, FOLR3, CACNA1I, SLC15A4, LRCH4,
AADACL4, LEPR, NOD1, C11orf52, LOC439951, CCDC190, BTC, SLC16A12, RHOF, BSND, ALOX12, CLTRN, COLEC11, SLC5A6, TIFAB, ABCC6, ENPP1, FOLR1, LINC00305, SLCO1B7, PMPCB, SHC1, NDUFS1, CTBS, CLDN3,
CLDN4, PRRG4, RAB11FIP1, POLR2L, TMEM238, FOXN3-AS1, APOBEC4, SLC12A2, CCR5, ATP2B3, RBM47, CP, CASKIN1, MFRP, TMEM117, ACE2, LARGE2, GATA6, TYW1, DUSP8P1, TSPAN4, TRABD, ABRAXAS1, ARMC9, HSPA9,
NUDT16L2P, LOC401021, AHCYL2, ST6GALNAC2, ETFDH, MYO5C, ART3, PRNP, CGN, RGS9BP, SLC2A4, SLC19A1, KL, THBD, MSR1, CD59, ITGA2B, SLX9, FAM89A, ERO1B, ALDH3A2, MIR1-1HG, TMEM14C, MAGIX, SLC16A10,
TCIRG1, SLC2A12, LINC00310, UBAP1L, ECRG4, TMEM59, CIMAP1B, HYAL1, POLE, PRTG, DLAT, LOC100129291, DNAI3, NIBAN2, LYPLA2P1, RARRES2, PLB1, GOLGA2P11, PLAC8, NDUFA2, KCNE1, KISS1R, CA2, KAZALD1, ARHGEF37,
FUCA2, C7, FCGBP, CTAGE10P, ORAI3, SCARF2, MED12L, ACOT11, GSTK1, PRODH, SLC46A1, TMED5, UBE2H, ANXA7, ZNF805, ENPP2, MTARC2, TMEM278, SNTB1, LOC100131564, EPAS1, SLC12A4, SULF1, NCSTN, LGALS7B,
KCNU1, ATG4A, TRPM3, CD302, TMEM147, SPAG4, FAM234A, NOL6, LMAN1, HPGD, CNGB1, LYRM9, PRDM16-DT, CLDN5, CAST, NMNAT1, TTC7A, HOATZ, TRMT9B, ITM2B, CYP2W1, HLA-DQA1, KTN1, ITGA4, SLC27A1,
FRK, HTR2C, GASK1A, RIC1, MYL9, NUDT7, SIPA1L1, ELL3, PLPP5, ENTR1P2, NDUFA1, SRY, CHID1, CHRND, GDF15, KTN1-AS1, FNDC5, LINC02875, CD74, SLC31A1, BCAM, EGR1, CLMN, IFI27L1, LOC393078,
CYP27A1, GPAT3, TMEM14EP, LRRC10B, RPE65, C1R, MAFIP, SNTB2, ATP13A5, IGFBP7, P4HA3, MT1E, PTH2, MAP3K20, DHRS3, PARP12, MXRA7, ZNF467, CFAP144, LDHD, KRTAP4-1, FER1L4, CKMT2, MT1M, ACTR3C,
PRLR, WWC2, STX17-AS1, SEC31A, CFAP276, IFT172, FBLN1, OSBPL1A, TTR, NAGLU, USP46-DT, SPACA3, RARG, EPHX2, HLA-DMA, CLECL1, PDZD8, CAAP1, CUL9, SUCLG2, RHOQ, TOMM20L, VAMP8, ERICH2, SLC7A6,
BLNK, FBXL8, NFE2L1, TMEM219, LMNTD2, RRBP1, FAM81B, PCDH7, VASN, SH3D19, MGC12916, SCGB1D2, ACCS, PIGT, PSPH, ACOX2, ATP11C, IL21R, WWOX, GMCL2, NLRC3, BBC3, RABGAP1L, FOXE1, PNPLA4,
TTLL4, QTRT2, AGBL2, ELF4, BAMBI, NAAA, ZNF790, LKAAEAR1, NRTN, LRRC32, LOC646513, GP1BA, CAPSL, CCDC28A, MAN1A2, TMEM174, SERPINA3, TRPC6, IFI30, MAST4, COLQ, OOEP, KLF1, SPACA6, DNAAF8,
FHIT, CLDN1, LY6G5C, WIF1, RUNX1-IT1, PDK4, CCDC97, MERTK, LENEP, ANAPC16, OPA3, ITPKB, ARHGAP18, HLA-DRA, TMEM185A, RAB3GAP2, LETM2, SPTBN1, SLC2A5, PTPN14, RRAD, KATNAL2, PAQR5, KRTAP10-10, ATG16L1,
STING1, STRC, POSTN, SAPCD1, PPP1R1C, TYSND1, GPR155, SLC7A9, MITF, FYB2, CKAP4, WFIKKN2, CIMIP7, FREM2, OTUD6A, PBLD, DPY19L2P2, ABHD11, GPX7, CD1D, MT1G, GPIHBP1, MYO1D, MROH7, KCNK1,
COLEC10, RPA4, HIGD2A, FBLN2, PHYHD1, LOC400684, WDR91, NHERF1, AMPD3, ARAP1, ZNF480, MCEE, HLA-DOA, ITGA8, PDIA3P1, LINC02897, KRT18P55, TEX11, ISYNA1, DLEC1, TNFSF13, GHR, LOC79999, AGA, MYOF,
OR4D2, PPFIBP2, TRMT10A, CTSZ, CCNO, PRSS12, TPTEP1, OR5L2, GNG5, HLA-DPA1, PPP1R3B, PBXIP1, RBBP8, LAMB1, C19orf44, CYSTM1, SGK3, FLJ45079, CCDC160, FHOD1, WFS1, SCGB1D1, TRIM61, BMP8B, TRIP11,
FAM120A, CNNM2, TCTN3, CILP, TRERF1, HLA-DRB4, C22orf39, DMKN, APH1B, RABL2B, FKBP11, F5, DHRS4, CCDC87, ARSG, NUCB2, FOXL1, SHFL, RABL2A, DEFB119, COG7, CFAP58, ARMC3, ITGA9, TMC5,
SLC2A1, CAT, MYEOV, CFAP77, MDH1B, AHNAK, KLHL21, TMT1A, TANC1, POLH, EEIG1, CDK5RAP2, GALNT5, SLC35F5, SLC35E3, MGC16025, DKK2, KCNE3, TRMT112, HS2ST1, MAK, TPPP2, SGSH, MARVELD2, PIP5K1B,
ARL4A, GOLGA2P5, MSX1, HEXA, HELQ, ARL1, PERP, PYCR2, AIFM3, PDCD4-AS1, AIFM2, DOCK8, RGPD8, NECTIN2, SERPINF1, MECP2, SYNGR2, SLC11A1, PTGER2, SPPL2B, ACADVL, TRIM4, MRPS6, IRAG1-AS1, TPTE,
GSC, GIPC2, OCEL1, LAMTOR4, BSG, SFRP5, KRT8, SCGB2A1, GALNT12, PTH, CLDN19, MIER3, PPP1R16A, GBP7, GBP4, CHMP4C, REEP6, UTS2R, GSTA5, TTLL3, SWAP70, POU5F1, TYMP, PXDN, CCDC40,
CALR, NACC2, EVA1B, TMEM260, CREB3L2, KCNA5, PIAS3, LAMC3, ADARB1, UPK2, PABIR3, ZPBP, EOLA1-DT, TPTE2P3, DHX29, BEX3, CASTOR1, CIMIP6, CA5B, MIA2, IFT88, CISH, POLR1HASP, KIF27, VWA8,
SLC39A7, NT5E, TMEM26, DIAPH1, PRRT3, TMEM125, NR3C1, SULT1A2, BET1L, PPIC, VPREB3, FAM138F, LOC113230, PDGFRB, P3H3, TRAF5, SLC71A3P, LGALS3BP, MYOG, NPC2, POLD4, SCAF11, CDAN1, CACNG8, EXPH5,
SLC16A6P1, P2RX6, DNAH9, MARCHF10, CFAP221, TCEAL8, CA9, RPS27L, P3H1, CEBPB, NID2, GJA9, MOSPD1, TMBIM1, SPHK2, HRK, CLEC9A, COX11, CXCL16, MSX2, SLC16A6, LOXL1, NIPAL1, LHFPL6, TMPRSS11E,
CLN5, ARHGAP4, LOC642131, ABHD1, ZFP36L1, GFER, LRPAP1, CEP126, CCDC34, GK, ALDH3B1, PGM3, GDF11, SLC34A3, ZER1, RHPN1, ETS2, DGLUCY, LYN, EIF1, ZNF541, VSIG8, YDJC, KRTAP23-1, LRPPRC,
KCNS3, SYNE1, CLDN22, FAR2P1, ARL6IP4, KIAA1755, PIR, CD5L, HLA-DRB5, ASB4, SELE, EHD4, LILRB2, ABCC5, ODF2, CD2AP, MFAP3L, TNFSF13B, GPR65, ARHGAP22, GCLC, TNFRSF10B, ABCA6, SUSD5, CCDC102A,
FUCA1, MYLK4, NMB, PCOTH, TCTN1, SRP14P1, SMAD6, POM121L12, EPHX1, SIX4, TGDS, SELENOM, GRAMD2B, KRT8P45, SNX31, ZCCHC3, LILRA1, LIPH, SCN11A, MYL5, TCTN2, TM9SF4, PLAC9, SLC20A2, PF4,
COX14, GSTP1, CBR1, ZNF157, AARS2, H2AJ, CTRC, DLX4, MCM3AP, B4GALT1, KLHL33, WDR38, TMEM116, DGCR6L, OR10A2, WFIKKN1, LTA, YEATS2, HBG2, SLC41A1, HCST, LOC100287049, ANXA11, TMEM119, GRB10,
C6orf58, SPATA6L, PDIA3, TMEM208, PRDX6, LOC389033, CTAGE1, TMEM141, SSH3, HCCAT5, HSBP1, SULT1A4, HFE, ZNF474, TJP1, HLA-DMB, HMOX1, ERMN, CNR2, COPB2, HEXIM1, GLB1L, LOC644762, CEBPA, ERP29,
URAD, CC2D2B, GEM, OLFML2B, CIB1, CIMIP2B, IRAK2, COBLL1, DLX3, SULT1E1, CYP4V2, PET100, DUS1L, ENTR1, LOC613038, FAM162A, GGTLC2, CNPY4, KANK1, CDC42EP5, HPD, BMF, TGFBR3, ZDHHC24, TLR2,
LINC01114, SND1, TGFBR2, GRAMD2A, DNAH5, OR2W5, ASH1L, ARHGAP28, KAAG1, MRGPRG-AS1, CCDC81, LRRC3, XYLT2, SPTLC3, RBMS3, GBP1, CA14, MMP9, SSC5D, ZMYND12, HLA-DRB1, OR7G1, ICAM3, PDE6G, TEKT4P2,
PNKD, AVPR2, TIGD4, SUGT1P4-STRA6LP-CCDC180, ZNF784, LOC100049716, OAS2, MSX2P1, RGS3, VASP, TLCD2, ZNF252P, HLA-DQA2, WNK1, PGAP3, OGFOD3, SMAD5-AS1, ADI1, COL18A1, RGS18, EMCN, PNP, SLC4A2, MT1L, DCUN1D2,
TMCO4, TBX2, REXO1, CIMIP2A, GRM8, CFAP126, PARP14, TGFBI, SERPINA5, LOC100129852, TMEM129, CD163, MARVELD3, MRPS18A, SLC2A4RG, RASD2, CAVIN2, ECT2L, RPS6KA1, GBE1, FLJ22184, LRRN2, CACNG5, KIF12, TM9SF1,
SLC40A1, TCF7L1, RNFT1, CHKA, KLF9, PF4V1, COX7A1, SRPRA, ZNF445, DDIT4L, UBAC2-AS1, ATP6AP2, ELN, HIGD1A, TSKS, HERC5, ALDOA, CEBPD, IL1R1, ITPRID2, SLC46A3, FAM151A, CD63, TMEM164, GRB7,
DOK7, ADH1C, PHLDB3, PLTP, ZNF780B, ARTN, TRIM35, HGC6.3, PRR29, LRTOMT, KIF24, VAT1L, CSTA, GGT1, FKBP2, FCN1, IL16, RNASET2, LAMA5, ELOVL7, REEP3, RHOG, TMEM254, LOC339803, RTKN,
P4HTM, POLR2J4, STMND1, C10orf67, COL21A1, ZNF205-AS1, STAT6, ZNF185, RIGI, CFAP251, SPAG1, ACY1, ANKRD65, AKAP14, LOC341378, LINC00670, LRP10, DNAAF6, RPLP1, MLNR, CCDC78, TPD52L1, DDX54, SMAD3, SLC13A2,
TAS2R50, C1orf226, APLP2, ADIPOQ, TNFSF10, ADAMTS12, PRMT2IP, ZPBP2, PIBF1, KCNG2, FKBP5, MNDA, CATSPERD, TEAD1, SYNGR1, OXER1, GLIS3-AS1, PLXDC2, ZNHIT1, COL9A1, SERPINF2, ARL13B, MT1X, DGCR6, LILRB1,
TRMT112P6, TIMD4, MGAT5, SDF2L1, IGFL3, SPPL2A, ZNF469, PTGS1, CFAP100, NEK10, KRT10, HEXB, CETP, BTNL9, PSKH1, GPX8, OGDH, LZIC, DNAI4, FBN1, CLUL1, ILRUN, SMIM3, NDUFC1, PHOX2A,
MIR205HG, TNXB, DR1, PARP10, MT1B, MX2, TYR, C20orf96, CCDC74B, NDUFB4, FDXR, GP9, OCLN, MAP9, MIER2, NFATC1, RFX2, SEMA3B, SLC6A16, C11orf97, SDC4, LINC01126, NKD2, COL8A1, LOC400590,
LRRC71, WDFY4, ACSS1, GSTA3, ADAMTS9, ITIH3, PRADC1, PPIG, IQCK, C1orf87, RAB36, SUGT1P3, CIMAP3, ACKR5, FYCO1, LRRC25, AIFM1, KDELR1, ENO4, CAB39L, PRECSIT, SNED1, STT3A, PLEKHA6, SGMS2,
CCDC74A, KCNK5, LRRC74B, RUNX3, CCDC13, OGDHL, FCSK, PLA2G12B, INS, WDR93, FKRP, DAB2, FMR1, UQCC3, ACR, EFHC2, EFEMP1, FAXDC2, CYTL1, ISM2, LOC149351, AK8, ORM1, LILRB3, IFT56,
PRAM1, CDNF, TLDC2, MRPL57, CXCL3, NPEPL1, KCNQ1OT1, PLA2R1, H19, SPN, DEXI, NEURL2, ERMP1, PRB4, TMA7, DCDC2, UNC93B1, MORN2, IGFBP6, CYP4A11, GCHFR, GGT3P, NFATC4, CFAP69, ARID3B,
TBC1D9B, TEKT3, C1orf56, DNPH1, ZBBX, RNF126, CAPS, OR3A3, ALOXE3, TXNDC5, CMTM6, CTSA, NHLRC2, BBOF1, DRC1, NPHP1, RASL11A, LRRC56, HDHD5-AS1, BRCA2, CFTR, C2CD4A, AOC1, CHST3, CATIP,
CFAP119, R3HDML, KLF16, CFAP74, STAB1, ITGB2, TEX56P, EPB41L2, LPP, PRR5-ARHGAP8, ZFYVE21, DCLK2, OSBPL7, SPX, CLEC2B, SESN2, CFAP96, SELENOF, ZCWPW1, BBS5, LINC00917, DPCD, RHBDF2, FAM47E, CFAP65,
ITPR1, CLDN11, WFDC3, LAYN, GLG1, AGRP, YAP1, CMBL, UACA, CYP20A1, HACL1, RSPH4A, CDH3, MESD, RDH5, FGF2, GNPTG, MCRIP2, C2orf42, SYMPK, OSBP2, FYB1, SPATA18, LRP6, GSTT1,
FAM167A-AS1, RSPH3, LRRC46, ZC3HAV1L, ARMH1, HLA-DPB1, PRKCQ, TIPE2, SPAG8, TP63, RTN4R, CMAHP, TCEAL9, LOC727930, MAFG-AS1, COLEC12, HSD17B1, INPP5D, NAA25, FSIP1, ARHGAP45, ODAD3, SLC25A3, COL14A1, PGM5-AS1,
ARID5B, SLC6A20, TAPBPL, PRMT7, ZFPM1, ZMYND15, B3GALT4, PHF10, SAXO4, RSPH1, DZIP1L, GPX5, CLXN, KIF9, RECQL5, ABCB6, TCF23, FOXD1, HACL2, CPED1, SECTM1, LRGUK, RPS6, CALML6, VEGFD,
OR6K2, PRX, PGAP2, CFAP91, RIBC2, EFCAB11, TRAM1, IFITM3, ITGA3, CMTM8, LACTB2, GFM1, KRTAP19-8, TREX1, SPAG17, LDLRAP1, ACCSL, KRTAP2-1, MS4A8, LINC00301, NUP210L, MIR22HG, DGKK, LGALS4, C11orf16,
LOC646976, PPIP5K1, TMEM256, STAT2, TTC22, PAPSS2, GSTM1, LCE1C, TRAF3IP2, ACSL1, IFT22, SLC2A13, IQUB, FOXA3, S100A12, IL1B, B9D1, DUX4L15, NEK11, ITGA5, GCC2, PLP2, TPM2, PSENEN, RGS22,
CREBL2, BTN2A2, AK7, TMEM63A, IFIT2, IL4I1, ERBB2, DRC4, CFAP70, CUL7, C22orf15, CUTA, CFAP141, SPAG6, TMEM190, SPEF2, DNAAF10, ABCB7, SAXO2, MYCBPAP, PCARE, WASH2P, DYNLRB2, IL6ST, IFT43,
CMKLR1, CYB5R3, LYPD3, LYNX1, ECH1, GLYATL1, CD69, FANK1, C11orf42, USP2, TFEB, FOXR1, OSCP1, CFAP206, MORN5, HTRA3, AMIGO3, PPIF, ENG, ARMC2, PPP1R15A, PTRH1, TAF1B, IGFBP3, CCT8L2,
BMP4, FLOT2, DRC11, TTC21A, PCCA, NMI, PHF8, SLC16A5, AMELY, KCTD14, CFAP184, TBC1D10B, OMA1, DNASE1L1, SLC16A9, SH3KBP1, MAN2A2, RASEF, SBK2, PYGM, BSPRY, TMEM14B, IFIT1, ACADSB, WDR87,
MYO15B, UQCC5, PLA2G4E, TP53TG1, IP6K3, CNBD1, ADRA2B, IL12B, INPP5K, ZDHHC11, TBC1D15, LRRIQ4, NSUN7, KCNV2, COPS9, IL37, TMEM232, EIF5A2, TMEM37, OR5AC2, SLC38A6, SLC33A2, CC2D2A, SPATA4, IFTAP,
ZDHHC12, BCDIN3D, ESPNL, SERTAD1, ABHD14B, MSMB, PCP2, FOCAD, SSR4, LMNA, MT1F, EML4, SLC51B, CFAP45, SPRY1, MRPL52, MS4A4A, ZNF579, UBXN10, HPS3, PPP1R1B, KATNB1, CENPB, GBP3, LRRC18,
SPACA9, DRC3, SLC28A1, WIPI1, ROPN1L, SESN3, APOD, ACAD11, NUP62CL, DEFB124, OGFR, ARFGEF2, SERPINB1, CEACAM1, HIPK1, BCO2, CTSC, CFAP299, USP48, TEC, GON7, CCDC191, S100A8, ABLIM1, TXNDC15,
A2M, MS4A1, LCE4A, PGCKA1, HAMP, MVP, LINC01465, FGF17, CFAP210, FAM194C, MORC4, CEACAM22P, ZFYVE28, VPS52, C1QTNF6, CYBB, IMPACT, LOC100130264, KCNJ5-AS1, SIX1, CDADC1, PSMB10, HTR3C, USP27X-DT, ALDH4A1,
ODAD2, TEX26, SPATA17, CLEC18B, GPR135, MGC15885, NLRX1, CGNL1, MYCBP, HDDC2, TNNC1, CC2D1A, MYH9, LGALS9, DNAH7, KRT8P41, CGB2, TRAF3IP2-AS1, LST1, STOML3, LOC728673, NME5, VNN2, PZP, GYS1,
GJA4, NAPSB, MON1B, UPK3A, CRADD, CBLL2, GAS2L2, CTSH, IFITM4P, LLGL2, PARM1, CHST13, RPN1, RCOR2, DUX4L3, MAN2A1, OR2V2, LOC440434, CYB561, MIB2, PIH1D2, FOXL2, TNFRSF11A, FEM1B, ERLIN2,
KDM7A-DT, METTL25, FBXW9, ATP5IF1, F13A1, OASL, PPARGC1A, BRD3OS, ZMYND10, TMIGD1, ARHGAP29, GSTA1, CASP8, CETN2, ADAMTSL3, CETN1, DNAI7, FGR, TNFAIP3, IDNK, GPR45, BST2, DNALI1, PRR18, EIF4ENIF1,
LOC100128843, PTER, HMGCL, DNMBP, SPMIP6, CFAP73, RNF167, CFAP53, ZC3H12B, FUZ, SIL1, NR4A1, CCDC68, IVD, CCDC170, CORIN, UBR7, RNF144B, LINC00615, NKX1-2, ECEL1, DNAAF11, SPEF1, CD200R1, MCMDC2,
PLAT, FRMD8, CCDC39, GPR82, TMPRSS7, SMIM22, CAVIN1, CFAP52, LCA5, PPP1R42, LGI4, PXN, RMDN1, PIM2, C22orf23, TNN, CYB561A3, B3GNT9, AJM1, AQP2, SLC38A3, ST14, MEDAG, CTSV, MYO1F,
SWI5, NKAPP1, ITGBL1, MUC2, MASP2, DEFA3, VAPB, SQOR, DYDC1, NDUFA6, AJAP1, LGI1, CYP11B1, TMEM150A, DRC9, SEC14L2, HACD4, UBR2, TNS1, CCR2, COL17A1, VGLL3, C6, LOC646050, PRSS56,
SEMA3G, ZFP36L2, LRP2BP, DMXL1, PRR22, CYB5D1, ADAP2, CIMIP5, TRPV3, SELP, BAK1, SUN5, FHAD1, DSE, DNAH12, ATP5MF, CFAP43, GLIS3, PGBDF, PCTP, ENOSF1, MLLT1, PLAAT4, TNFRSF11B, HDGF,
ALG13, KATNIP, RALGAPB, SLC27A5, ROR2, PLEKHA4, EFCAB6, KIR2DL4, USH2A, DDR2, ZC2HC1C, RIBC1, PKD2L2, NME9, RUFY4, FFAR2
